# lipid homeostasis (GO:0055088)

Organism: Caenorhabditis elegans
Source: WormEnrichr library GO Biological Process 2018
Set type: genes annotated to a Gene Ontology biological process

Genes (16):
abhd-5.1, abhd-5.2, acox-1.1, acox-1.2, acox-1.3, acox-1.4, acox-1.5, acox-1.6, acox-3, atgl-1, B0524.2, C31H5.1, D1054.1, dyf-11, F35H12.5, lid-1
